Organism: Mus musculus
Source: DoRothEA
Confidence scale: A (highest, curated) to E (lowest, predicted from motifs or co-expression)

Confidence A, negative mode of regulation (70):
- Klk1b9 (kallikrein 1-related peptidase b9)
- Klk1b24 (kallikrein 1-related peptidase b24)
- Pias3 (protein inhibitor of activated STAT 3)
- Klk1b11 (kallikrein 1-related peptidase b11)
- Brca2 (breast cancer 2, early onset)
- Akt1 (Akt serine/threonine kinase 1)
- Hnf4a (hepatic nuclear factor 4, alpha)
- Birc5 (baculoviral IAP repeat-containing 5)
- Vegfa (vascular endothelial growth factor A)
- Map4 (microtubule-associated protein 4)
- E2f3 (E2F transcription factor 3)
- Klk1b26 (kallikrein 1-related petidase b26)
- Mgmt (O-6-methylguanine-DNA methyltransferase)
- Ints7 (integrator complex subunit 7)
- Slc2a1 (solute carrier family 2 (facilitated glucose transporter), member 1)
- Plk1 (polo like kinase 1)
- Myc (Myc proto-oncogene, bHLH transcription factor)
- Mad1l1 (MAD1 mitotic arrest deficient 1-like 1)
- Perp (PERP, TP53 apoptosis effector)
- Dnmt1 (DNA methyltransferase 1)
- Rb1 (RB transcriptional corepressor 1)
- Nos2 (nitric oxide synthase 2, inducible)
- Gadd45a (growth arrest and DNA-damage-inducible 45 alpha)
- Tcf7l2 (transcription factor 7 like 2, T cell specific, HMG box)
- Igf1r (insulin-like growth factor I receptor)
- Uhrf1 (ubiquitin-like, containing PHD and RING finger domains, 1)
- Ptpa (protein phosphatase 2 protein activator)
- Chek2 (checkpoint kinase 2)
- Bcl2 (B cell leukemia/lymphoma 2)
- Trp63 (transformation related protein 63)
- Abcb1b (ATP-binding cassette, sub-family B member 1B)
- Ctnnb1 (catenin beta 1)
- Pten (phosphatase and tensin homolog)
- Klk1 (kallikrein 1)
- E2f1 (E2F transcription factor 1)
- Hsp90ab1 (heat shock protein 90 alpha (cytosolic), class B member 1)
- Ccnd1 (cyclin D1)
- Slc6a6 (solute carrier family 6 (neurotransmitter transporter, taurine), member 6)
- Tyms (thymidylate synthase)
- Ccnb1 (cyclin B1)
- Klk1b27 (kallikrein 1-related peptidase b27)
- Klk1b1 (kallikrein 1-related peptidase b1)
- Met (met proto-oncogene, receptor tyrosine kinase)
- Stat3 (signal transducer and activator of transcription 3)
- Rassf1 (Ras association (RalGDS/AF-6) domain family member 1)
- Klk1b3 (kallikrein 1-related peptidase b3)
- Klk1b8 (kallikrein 1-related peptidase b8)
- Elf4 (E74 like ETS transcription factor 4)
- Mcm7 (minichromosome maintenance complex component 7)
- Abcb1a (ATP-binding cassette, sub-family B member 1A)
- Ezh2 (enhancer of zeste 2 polycomb repressive complex 2 subunit)
- Klk1b21 (kallikrein 1-related peptidase b21)
- Bcl3 (B cell leukemia/lymphoma 3)
- Fgf2 (fibroblast growth factor 2)
- Afp (alpha fetoprotein)
- Wrn (Werner syndrome RecQ like helicase)
- Brca1 (breast cancer 1, early onset)
- Tert (telomerase reverse transcriptase)
- Chuk (conserved helix-loop-helix ubiquitous kinase)
- Tbxas1 (thromboxane A synthase 1, platelet)
- S100b (S100 protein, beta polypeptide, neural)
- Chek1 (checkpoint kinase 1)
- Klk1b16 (kallikrein 1-related peptidase b16)
- Hras (Hras proto-oncogene, GTPase)
- Klk1b22 (kallikrein 1-related peptidase b22)
- Klk1b5 (kallikrein 1-related peptidase b5)
- Sstr2 (somatostatin receptor 2)
- Nfatc4 (nuclear factor of activated T cells, cytoplasmic, calcineurin dependent 4)
- Klk1b4 (kallikrein 1-related pepidase b4)
- Cdk1 (cyclin dependent kinase 1)

Confidence A, positive mode of regulation (173):
Ascc3, Bax, Flt1, Bcl2l14, Abcc1, Ccna2, Rad51b, Btg3, Ogg1, Prdm1, Ctsd, Chmp4c, Cdkn1a, Edn2, Prg3, Rhoa, Hgf, Casp3, Dcc, Casp6, Siah1b, Rnf144b, Cyp24a1, Gpx1, Pmaip1,
Siah1a, Ppm1d, Esr1, Dusp5, Ppm1j, Serpinb5, Sertad1, E2f7, Rela, Mrpl27, Atf3, Bid, Mdm4, Alox5, Triap1, Vcan, Dusp1, Sesn1, Plagl1, Ddr1, Pold1, Ier3, Plk3, Rad51, Prkab1,
Fos, Tent4a, Vdr, Tbc1d31, Adgrb2, Xpc, Pttg1, Gdf15, Msh2, Apaf1, Ccnk, Cdh13, Ube2l3, Pax5, Arid3a, Pcna, Ndrg1, Apcs, Tsc2, Plk2, Mki67, Steap3, Ddit4, Igfbp3, Sesn2,
Lig1, Cx3cl1, Tgfb1, Rrm2b, Ada, Irf5, Peg3, Ei24, Frmd5, Rchy1, Ddb1, Trim75, Il1b, Ccna1, Scn3b, Lif, Ddb2, Btg2, Gstp2, Col18a1, Aldh1a3, Bnip3l, P2rx6, S100a2, Mapk8,
Trp53tg5, Aifm2, Htt, Sfn, Nhlh2, Sh2d1a, Nme1, Dkk1, Krt8, Bcl2l1, Trp73, Btg1, Ckm, Bcl6, Bak1, Syk, Dusp11, Thbs1, Fbln1, Gadd45g, Antxr1, Fbln2, Tap1, Egfr, Zmat3,
Mmp2, Ptpn13, Egr1, Cdkn1b, Jak2, Mlh1, Fas, Hipk2, Cav1, Ghr, Gstp1, Adgrb1, Ninj1, Pml, Tyrp1, Litaf, Prodh, Cdc25c, Nlrc4, Cop1, Pycard, Rrm1, Gpnmb, Smpd3, Ccng1,
Acta2, Ccng2, Fancc, Hic1, Ing1, Cd82, Pidd1, Epcam, Bdkrb2, Tgfa, Serpine1, Cables1, Kat2b, Tceal1, Mdm2, Trp53inp1, Stat1, Hnrnpul1, Pdgfrb, Epha2, Rabggta, Pcbp4, Siva1

Transcription factor: Trp53 (transformation related protein 53)
